Organism: Canis lupus familiaris
Source: Gene Ontology annotations
Aspect: biological process
Evidence codes: IEA electronic annotation

Genes annotated directly (3):
- LRP4 (LDL receptor related protein 4): involved in, IEA
- NLGN1 (neuroligin 1): involved in, IEA
- NLGN2 (neuroligin 2): involved in, IEA

GO term: presynaptic membrane assembly
The aggregation, arrangement and bonding together of a set of components to form a presynaptic membrane, including any proteins associated with the membrane, but excluding other cellular components. A presynaptic membrane is a specialized area of membrane of the axon terminal that faces the plasma membrane of the neuron or muscle fiber with which the axon terminal establishes a synaptic junction.
Identifier: GO:0097105
Synonyms: pre-synaptic membrane assembly
Parent terms: is a membrane assembly; is a presynaptic membrane organization; part of presynapse assembly
Child terms with annotated genes: neurexin clustering involved in presynaptic membrane assembly (1)
